Set: Spondylometaphyseal dysplasia Sedaghatian type
Species: Homo sapiens
Database: Enrichr library Rare Diseases AutoRIF Gene Lists
Set type: genes associated with a disease
Resource: https://amp.pharm.mssm.edu/geneshot/

Genes (11):
- RPS24 (ribosomal protein S24)
- SBDS (SBDS ribosome maturation factor)
- WASL (WASP like actin nucleation promoting factor)
- GIGYF2 (GRB10 interacting GYF protein 2)
- GPX4 (glutathione peroxidase 4)
- FGFR3 (fibroblast growth factor receptor 3)
- NDRG1 (N-myc downstream regulated 1)
- ACE (angiotensin I converting enzyme)
- COL2A1 (collagen type II alpha 1 chain)
- SLC35D1 (solute carrier family 35 member D1)
- ODF2 (outer dense fiber of sperm tails 2)
